Gene list: MP:0003345 decreased rib number
Species: Mus musculus
Database: Enrichr library MGI Mammalian Phenotype 2017
Set type: genes associated with a phenotype

Genes (81):
- Lfng (LFNG O-fucosylpeptide 3-beta-N-acetylglucosaminyltransferase)
- Sirt4 (sirtuin 4)
- Tgm6 (transglutaminase 6)
- Slc25a30 (solute carrier family 25, member 30)
- Sirt1 (sirtuin 1)
- Mllt3 (myeloid/lymphoid or mixed-lineage leukemia; translocated to, 3)
- Hoxb7 (homeobox B7)
- Pink1 (PTEN induced putative kinase 1)
- Scnn1b (sodium channel, nonvoltage-gated 1 beta)
- Smoc1 (SPARC related modular calcium binding 1)
- Grb7 (growth factor receptor bound protein 7)
- En1 (engrailed 1)
- Dnase1l2 (deoxyribonuclease 1-like 2)
- Stard10 (StAR related lipid transfer domain containing 10)
- Pds5b (PDS5 cohesin associated factor B)
- Tpcn2 (two pore segment channel 2)
- Trappc9 (trafficking protein particle complex 9)
- Ptch1 (patched 1)
- Tcf15 (transcription factor 15)
- Bmpr2 (bone morphogenetic protein receptor type 2)
- Rab15 (RAB15, member RAS oncogene family)
- Smurf2 (SMAD specific E3 ubiquitin protein ligase 2)
- Ndc1 (NDC1 transmembrane nucleoporin)
- Greb1 (gene regulated by estrogen in breast cancer protein)
- Sema4d (sema domain, immunoglobulin domain (Ig), transmembrane domain (TM) and short cytoplasmic domain, (semaphorin) 4D)
- Rlbp1 (retinaldehyde binding protein 1)
- Nacc1 (nucleus accumbens associated 1, BEN and BTB (POZ) domain containing)
- Psip1 (PC4 and SFRS1 interacting protein 1)
- Zscan10 (zinc finger and SCAN domain containing 10)
- Setd1a (SET domain containing 1A)
- Mdfi (MyoD family inhibitor)
- Tert (telomerase reverse transcriptase)
- Slc39a8 (solute carrier family 39 (metal ion transporter), member 8)
- Ciao2a (cytosolic iron-sulfur assembly component 2A)
- Hoxc10 (homeobox C10)
- Psen1 (presenilin 1)
- Dap (death-associated protein)
- Sema3f (sema domain, immunoglobulin domain (Ig), short basic domain, secreted, (semaphorin) 3F)
- Nfkbil1 (nuclear factor of kappa light polypeptide gene enhancer in B cells inhibitor like 1)
- Map3k4 (mitogen-activated protein kinase kinase kinase 4)
- Hes7 (hes family bHLH transcription factor 7)
- Kmt2a (lysine (K)-specific methyltransferase 2A)
- Smurf1 (SMAD specific E3 ubiquitin protein ligase 1)
- Slc29a1 (solute carrier family 29 (nucleoside transporters), member 1)
- Frrs1 (ferric-chelate reductase 1)
- Polr1e (polymerase (RNA) I polypeptide E)
- Pacsin3 (protein kinase C and casein kinase substrate in neurons 3)
- Fst (follistatin)
- Bmper (BMP-binding endothelial regulator)
- Bmp5 (bone morphogenetic protein 5)
- Cdx1 (caudal type homeobox 1)
- Eif3h (eukaryotic translation initiation factor 3, subunit H)
- Flnb (filamin, beta)
- Dppa1 (developmental pluripotency associated 1)
- Bmp7 (bone morphogenetic protein 7)
- Duoxa2 (dual oxidase maturation factor 2)
- Slc24a4 (solute carrier family 24 (sodium/potassium/calcium exchanger), member 4)
- Zic3 (zinc finger protein of the cerebellum 3)
- Uncx (UNC homeobox)
- Hoxb6 (homeobox B6)
- Hoxa11 (homeobox A11)
- St18 (suppression of tumorigenicity 18)
- Tm9sf4 (transmembrane 9 superfamily member 4)
- Cnot6 (CCR4-NOT transcription complex, subunit 6)
- Cbx2 (chromobox 2)
- Ripply2 (ripply transcriptional repressor 2)
- Dll3 (delta like canonical Notch ligand 3)
- Npc1 (NPC intracellular cholesterol transporter 1)
- Hira (histone cell cycle regulator)
- Nxn (nucleoredoxin)
- Arl4d (ADP-ribosylation factor-like 4D)
- Bmp4 (bone morphogenetic protein 4)
- Dbn1 (drebrin 1)
- Trmt2a (TRM2 tRNA methyltransferase 2A)
- Vangl2 (VANGL planar cell polarity 2)
- Cbx5 (chromobox 5)
- Dusp4 (dual specificity phosphatase 4)
- Pclaf (PCNA clamp associated factor)
- Adgrd1 (adhesion G protein-coupled receptor D1)
- Shh (sonic hedgehog signaling molecule)
- Serinc3 (serine incorporator 3)
